Organism: Homo sapiens
Source: miEAA, miRWalk GO mature

microRNAs (88):
hsa-let-7a-5p, hsa-let-7b-5p, hsa-let-7d-5p, hsa-miR-1-3p, hsa-miR-101-3p, hsa-miR-106b-5p, hsa-miR-10a-5p, hsa-miR-10b-5p, hsa-miR-124-3p, hsa-miR-125a-5p, hsa-miR-125b-5p, hsa-miR-126-3p, hsa-miR-130a-3p, hsa-miR-130b-3p, hsa-miR-132-3p, hsa-miR-133a-3p, hsa-miR-135a-5p, hsa-miR-137-3p, hsa-miR-138-5p, hsa-miR-141-3p, hsa-miR-148a-3p, hsa-miR-148b-3p, hsa-miR-149-5p, hsa-miR-155-5p, hsa-miR-15b-5p,
hsa-miR-16-2-3p, hsa-miR-16-5p, hsa-miR-181a-5p, hsa-miR-181b-5p, hsa-miR-182-5p, hsa-miR-18a-5p, hsa-miR-18b-5p, hsa-miR-192-5p, hsa-miR-193b-3p, hsa-miR-196a-5p, hsa-miR-197-3p, hsa-miR-19a-3p, hsa-miR-19b-3p, hsa-miR-204-5p, hsa-miR-206, hsa-miR-20b-5p, hsa-miR-21-5p, hsa-miR-215-5p, hsa-miR-217-5p, hsa-miR-218-5p, hsa-miR-22-3p, hsa-miR-221-3p, hsa-miR-222-3p, hsa-miR-24-3p, hsa-miR-26a-5p,
hsa-miR-26b-5p, hsa-miR-27a-3p, hsa-miR-27b-3p, hsa-miR-29b-3p, hsa-miR-302a-3p, hsa-miR-302c-3p, hsa-miR-302d-3p, hsa-miR-30a-5p, hsa-miR-30b-3p, hsa-miR-30d-5p, hsa-miR-320c, hsa-miR-330-3p, hsa-miR-331-3p, hsa-miR-335-5p, hsa-miR-346, hsa-miR-34a-5p, hsa-miR-34b-5p, hsa-miR-34c-5p, hsa-miR-372-3p, hsa-miR-375-3p, hsa-miR-421, hsa-miR-423-3p, hsa-miR-449a, hsa-miR-484, hsa-miR-519d-3p,
hsa-miR-613, hsa-miR-615-3p, hsa-miR-629-5p, hsa-miR-7-5p, hsa-miR-744-5p, hsa-miR-765, hsa-miR-766-3p, hsa-miR-877-5p, hsa-miR-9-5p, hsa-miR-92a-3p, hsa-miR-93-5p, hsa-miR-935, hsa-miR-98-5p

microRNA set: GO0003707 steroid hormone receptor activity
